microRNA set: Mapkap1
Species: Mus musculus
Database: miEAA, miRTarBase mature

microRNAs (13):
- mmu-miR-149-5p
- mmu-miR-15b-5p
- mmu-miR-322-5p
- mmu-miR-195a-5p
- mmu-miR-503-5p
- mmu-miR-16-5p
- mmu-miR-497a-5p
- mmu-miR-1906
- mmu-miR-3064-5p
- mmu-miR-1907
- mmu-miR-15a-5p
- mmu-miR-3085-3p
- mmu-miR-7a-5p
